# increased cellular reactive oxygen species level during vegetative growth

Organism: Schizosaccharomyces pombe
Source: PomBase single-locus phenotype annotations

A cell phenotype in which the amount of reactive oxygen species (ROS) measured in a cell is higher than normal in the vegetative growth phase of the life cycle.

Genes whose perturbation gives this phenotype (41):
- act1 (actin): cps8-188 (amino_acid_mutation, Not assayed or wild type, microscopy) PMID:32313168
- cdc18 (MCM loader): cdc18-K46 (unknown, Not assayed or wild type, microscopy) PMID:16371652
- cdc2 (cyclin-dependent protein kinase Cdk1/Cdc2): cdc2-Y15F (amino_acid_mutation, Not assayed or wild type, microscopy) PMID:16371652
- coq12 (NADH-dependent flavin oxidoreductase): coq12delta (deletion, cell growth assay) PMID:18665268
- coq4 (ubiquinone biosynthesis protein Coq4): coq4delta (deletion, cell growth assay) PMID:18665268
- coq8 (protein kinase COQ8): coq8delta (deletion, Substance quantification) PMID:21818608
- cox6 (cytochrome c oxidase subunit VI): cox6delta (deletion, cell growth assay) PMID:18665268
- crb2 (DNA repair protein): crb2delta (deletion, microscopy) PMID:16371652
- cyc3 (cytochrome c heme lyase): cyc3delta (deletion, cell growth assay) PMID:18665268
- dfp1 (Hsk1-Dfp1 kinase complex regulatory subunit Dfp1): dfp1-1-459 (partial_amino_acid_deletion, Not assayed or wild type, microscopy) PMID:16371652; dfp1-1-376 (partial_amino_acid_deletion, Not assayed or wild type, microscopy) PMID:16371652; dfp1delta13-240 (partial_amino_acid_deletion, Not assayed or wild type, microscopy) PMID:16371652; 2 more
- dps1 (decaprenyl diphosphate synthase subunit Dps1): dps1delta (deletion, cell growth assay) PMID:18665268
- erd2 (HDEL receptor): erd2delta (deletion, microscopy) PMID:38360270
- fxn1 (frataxin): fxn1+ (wild_type, Overexpression, microscopy) PMID:24997422
- hus1 (checkpoint clamp complex protein Hus1): hus1delta (deletion, microscopy) PMID:16371652
- lig4 (DNA repair ligase Lig4): lig4delta (deletion, microscopy) PMID:16371652
- lon1 (Lon protease): lon1delta (deletion, Western blot assay) PMID:35820914
- mre11 (Mre11 nuclease): mre11delta (deletion, microscopy) PMID:16371652
- msp1 (dynamin family GTPase Msp1): msp1-P300S (amino_acid_mutation, Not assayed or wild type, Substance quantification) PMID:27664110
- oca3 (TPR repeat-containing protein Oca3): oca3delta (deletion, microscopy) PMID:40124504
- orc2 (origin recognition complex subunit Orc2): orp2-2 (unknown, Not assayed or wild type, microscopy) PMID:16371652; orp2-7 (unknown, Not assayed or wild type, microscopy) PMID:16371652
- orc5 (origin recognition complex subunit Orc5): orc5-H37 (amino_acid_mutation, Not assayed or wild type, microscopy) PMID:16371652; orc5-H30 (unknown, Not assayed or wild type, microscopy) PMID:16371652; orc5-H19 (amino_acid_mutation, Not assayed or wild type, microscopy) PMID:16371652
- phb2 (prohibitin Phb2): phb2delta (deletion, Substance quantification) PMID:30181366; phb2+ (wild_type, Overexpression, Substance quantification) PMID:30181366
- pin1 (peptidyl-prolyl cis-trans isomerase Pin1): pin1delta (deletion, Substance quantification) PMID:33410907
- pka1 (cAMP-dependent protein kinase catalytic subunit Pka1): pka1delta (deletion, microscopy) PMID:20655879
- ppr10 (protein Ppr10): ppr10::KanMX6 (disruption, Null, microscopy) PMID:27886462
- ppr3 (PPR repeat-containing protein Ppr3): ppr3delta (deletion, microscopy) PMID:27886462
- ppr4 (translation regulator Ppr4): ppr4delta (deletion, microscopy) PMID:27886462
- ppr6 (PPR-repeat protein ppr6): ppr6delta (deletion, microscopy) PMID:27886462
- rad1 (checkpoint clamp complex protein Rad1): rad1delta (deletion, microscopy) PMID:16371652
- rad17 (RFC-like checkpoint protein Rad17): rad17delta (deletion, microscopy) PMID:16371652
- rad26 (ATR checkpoint kinase regulatory subunit Rad26): rad26delta (deletion, microscopy) PMID:16371652
- rad3 (ATR checkpoint kinase Rad3): rad3delta (deletion, microscopy) PMID:16371652
- rad50 (DNA repair protein Rad50): rad50delta (deletion, microscopy) PMID:16371652
- rad9 (checkpoint clamp complex protein Rad9): rad9delta (deletion, microscopy) PMID:16371652
- rqh1 (RecQ type DNA helicase Rqh1): rqh1delta (deletion, microscopy) PMID:16371652
- sod2 (manganese superoxide dismutase): sod2delta (deletion, microscopy) PMID:26507459
- srs2 (UvrD subfamily ATP-dependent DNA helicase): srs2delta (deletion, microscopy) PMID:16371652
- ssu72 (RNA polymerase II CTD phosphatase Ssu72): ssu72delta (deletion, Substance quantification) PMID:33410907
- tpx1 (thioredoxin peroxidase Tpx1): tpx1delta (deletion, Substance quantification) PMID:24521463
- trz2 (3'-tRNA-processing endonuclease Trz2): trz2+ (wild_type, Overexpression, microscopy) PMID:30393157
- yta12 (m-AAA protease Yta12): yta12delta (deletion, Western blot assay) PMID:35820914; yta12delta (deletion, Flow cytometry data) PMID:21354177

Further genes annotated to more specific terms (1):
hem13

Identifier: FYPO:0003004
Synonyms: increased cellular ROS level during vegetative growth
Parent terms: is a increased level of substance in cell during vegetative growth; is a altered cellular reactive oxygen species level
Child terms with annotated genes: increased cellular nitric oxide level during vegetative growth (1); increased cellular reactive oxygen species level during cellular response to hydroxyurea (1)
